mmu-miR-224-3p
Mus musculus, DIANA-TarBase v9

Targets supported by HITS-CLIP (39):
- Slc37a3 (solute carrier family 37 (glycerol-3-phosphate transporter), member 3)
- Vps37a (vacuolar protein sorting 37A)
- Dcun1d3 (defective in cullin neddylation 1 domain containing 3)
- Kdsr (3-ketodihydrosphingosine reductase)
- Atp13a3 (ATPase type 13A3)
- Lmnb1 (lamin B1)
- Nup210 (nucleoporin 210)
- Diaph1 (diaphanous related formin 1)
- Zfp281 (zinc finger protein 281)
- Zfp275 (zinc finger protein 275)
- Cdv3 (carnitine deficiency-associated gene expressed in ventricle 3)
- Zfp644 (zinc finger protein 644)
- Tonsl (tonsoku-like, DNA repair protein)
- Camk4 (calcium/calmodulin-dependent protein kinase IV)
- Capza2 (capping actin protein of muscle Z-line subunit alpha 2)
- Psmc2 (proteasome (prosome, macropain) 26S subunit, ATPase 2)
- Hcfc1 (host cell factor C1)
- Kif21b (kinesin family member 21B)
- Ddx10 (DEAD box helicase 10)
- Tab2 (TGF-beta activated kinase 1/MAP3K7 binding protein 2)
- Rps20 (ribosomal protein S20)
- Icmt (isoprenylcysteine carboxyl methyltransferase)
- Trpv3 (transient receptor potential cation channel, subfamily V, member 3)
- Cnot9 (CCR4-NOT transcription complex, subunit 9)
- Usp24 (ubiquitin specific peptidase 24)
- Rapgef6 (Rap guanine nucleotide exchange factor (GEF) 6)
- Chd7 (chromodomain helicase DNA binding protein 7)
- Mki67 (antigen identified by monoclonal antibody Ki 67)
- H2ac20 (H2A clustered histone 20)
- H2ac4 (H2A clustered histone 4)
- Med13 (mediator complex subunit 13)
- Cited2 (Cbp/p300-interacting transactivator, with Glu/Asp-rich carboxy-terminal domain, 2)
- Bcl11b (B cell leukemia/lymphoma 11B)
- Spred1 (sprouty protein with EVH-1 domain 1, related sequence)
- Lzts1 (leucine zipper, putative tumor suppressor 1)
- Kplce (KPRP N-terminal and LCE C-terminal like protein)
- Cdc42bpg (CDC42 binding protein kinase gamma)
- Mfsd6 (major facilitator superfamily domain containing 6)
- Btg2 (BTG anti-proliferation factor 2)
